GO term: condensed chromosome, centromeric region
Species: Schizosaccharomyces pombe
Database: Gene Ontology annotations
Description: The region of a condensed chromosome that includes the centromere and associated proteins, including the kinetochore. In monocentric chromosomes, this region corresponds to a single area of the chromosome, whereas in holocentric chromosomes, it is evenly distributed along the chromosome.
Identifier: GO:0000779
Synonyms: condensed chromosome, centric region
Parent terms: is a chromosome, centromeric region; part of condensed chromosome
Child terms with annotated genes: kinetochore (74)
Aspect: cellular component
Evidence codes: EXP inferred from experiment; IBA biological aspect of ancestor; IC inferred by curator; IDA direct assay; IEA electronic annotation

Genes annotated directly (38):
- csi1 (protein Csi1): is active in, IDA (existence overlaps mitotic interphase) PMID:23166349
- dam1 (DASH complex subunit Dam1): is active in, IDA (existence overlaps mitotic M phase) PMID:17035632; IDA (existence overlaps meiotic metaphase I) PMID:17035632
- ask1 (DASH complex subunit Ask1): is active in, IDA (existence overlaps mitotic M phase) PMID:17035632; IDA (existence overlaps meiotic metaphase I) PMID:17035632
- sgo1 (shugoshin Sgo1): is active in, IDA (existence overlaps meiotic prophase I) PMID:17035632; IDA (existence overlaps meiotic metaphase I) PMID:17035632 | located in, IEA
- rad21 (mitotic cohesin complex non-SMC subunit Rad21): is active in, IDA PMID:11069892
- spc7 (outer kinetochore KNL network protein, KNL-1 family member, blinkin, Spc7): is active in, IDA (existence overlaps mitotic M phase) PMID:17035632; IDA (existence overlaps meiotic metaphase I) PMID:17035632; IDA (existence overlaps mitotic interphase) PMID:17035632
- ndc80 (protein Ndc80): is active in, IDA (existence overlaps mitotic M phase) PMID:17035632; IDA (existence overlaps meiotic metaphase I) PMID:17035632; IDA (existence overlaps mitotic interphase) PMID:17035632
- spc24 (protein Spc24): is active in, IDA (existence overlaps mitotic M phase) PMID:17035632; IDA (existence overlaps meiotic metaphase I) PMID:17035632; IDA (existence overlaps mitotic interphase) PMID:17035632
- cnp20 (centromere receptor protein cnp20): is active in, IDA PMID:23166349
- cnd1 (condensin complex non-SMC subunit Cnd1): is active in, IBA
- mis6 (centromere connector protein mis6): is active in, IDA (existence overlaps mitotic M phase) PMID:17035632; IDA (existence overlaps meiotic prophase I) PMID:17035632; IDA (existence overlaps meiotic metaphase I) PMID:17035632; IDA (existence overlaps mitotic interphase) PMID:17035632; 1 more
- nnf1 (MIS12/MIND complex subunit Nnf1): is active in, IDA (existence overlaps mitotic M phase) PMID:17035632; IDA (existence overlaps meiotic metaphase I) PMID:17035632; IDA (existence overlaps mitotic interphase) PMID:17035632
- spc25 (Ndc80 complex subunit Spc25): is active in, IDA (existence overlaps mitotic M phase) PMID:17035632; IDA (existence overlaps meiotic metaphase I) PMID:17035632; IDA (existence overlaps mitotic interphase) PMID:17035632
- cnp1 (centromere-specific histone H3 CENP-A): is active in, IDA (existence overlaps mitotic M phase) PMID:17035632; IDA (existence overlaps meiotic prophase I) PMID:17035632; IDA (existence overlaps meiotic metaphase I) PMID:17035632; IDA (existence overlaps mitotic interphase) PMID:17035632; 1 more
- dad2 (DASH complex subunit Dad2): is active in, IDA (existence overlaps mitotic M phase) PMID:17035632; IDA (existence overlaps meiotic metaphase I) PMID:17035632
- psm1 (cohesin subunit Psm1): is active in, IDA PMID:11069892
- mis14 (MIS12/MIND complex Mis14/Nsl1): is active in, IDA (existence overlaps mitotic M phase) PMID:17035632; IDA (existence overlaps meiotic metaphase I) PMID:17035632; IDA (existence overlaps mitotic interphase) PMID:17035632
- tri1 (CAF1 family ribonuclease): is active in, EXP PMID:24095277
- cbp1 (ARS-binding protein Cbp1): is active in, IC PMID:9024682
- mis12 (MIS12/MIND complex Mis12): is active in, IDA (existence overlaps mitotic M phase) PMID:17035632; IDA (existence overlaps meiotic metaphase I) PMID:17035632; IDA (existence overlaps mitotic interphase) PMID:17035632
- cnp3 (centromere protein): is active in, IDA PMID:15930132; IDA (existence overlaps mitotic M phase) PMID:17035632; IDA (existence overlaps meiotic prophase I) PMID:17035632; IDA (existence overlaps meiotic metaphase I) PMID:17035632; 1 more | located in, IEA
- swi6 (heterochromatin (HP1) family chromodomain protein Swi6): is active in, IDA PMID:7660126
- chp1 (heterochromatin (HP1) family chromodomain protein Chp1): is active in, IDA (coincident with SO:0001799) PMID:19362535
- cnl2 (centromere localized protein Cnl2): is active in, IDA (existence overlaps mitotic M phase) PMID:17035632; IDA (existence overlaps meiotic prophase I) PMID:17035632; IDA (existence overlaps meiotic metaphase I) PMID:17035632; IDA (existence overlaps mitotic interphase) PMID:17035632
- nuf2 (protein Nuf2): is active in, IDA (existence overlaps mitotic M phase) PMID:17035632; IDA (existence overlaps meiotic metaphase I) PMID:17035632; IDA (existence overlaps mitotic interphase) PMID:17035632
- hrp1 (CENP-A chaperone, CHD family Hrp1): is active in, IDA PMID:15908586
- cbh1 (CENP-B protein 1): is active in, IDA PMID:10733588; IDA PMID:9237993
- fta7 (kinetochore protein fta7): is active in, IDA (existence overlaps mitotic M phase) PMID:17035632; IDA (existence overlaps meiotic prophase I) PMID:17035632; IDA (existence overlaps meiotic metaphase I) PMID:17035632; IDA (existence overlaps mitotic interphase) PMID:17035632
- mal2 (kinetochore protein mal2): is active in, IDA (existence overlaps mitotic M phase) PMID:12242294; IDA (existence overlaps mitotic interphase) PMID:12242294; IDA (existence overlaps mitotic M phase) PMID:17035632; IDA (existence overlaps meiotic prophase I) PMID:17035632; 2 more
- sim4 (kinetochore protein sim4): is active in, IDA (existence overlaps mitotic M phase) PMID:17035632; IDA (existence overlaps meiotic prophase I) PMID:17035632; IDA (existence overlaps meiotic metaphase I) PMID:17035632; IDA (existence overlaps mitotic interphase) PMID:17035632
- rec8 (meiotic cohesin complex kleisin subunit Rec8): is active in, IDA (existence overlaps meiotic prophase I) PMID:12750522; IDA (existence overlaps meiotic prophase II) PMID:12750522
- mis15 (kinetochore protein Mis15): is active in, IDA (existence overlaps mitotic M phase) PMID:17035632; IDA (existence overlaps meiotic prophase I) PMID:17035632; IDA (existence overlaps meiotic metaphase I) PMID:17035632; IDA (existence overlaps mitotic interphase) PMID:17035632
- dad1 (DASH complex subunit Dad1): is active in, IDA (existence overlaps mitotic M phase) PMID:17035632; IDA (existence overlaps meiotic prophase I) PMID:17035632; IDA (existence overlaps meiotic metaphase I) PMID:17035632; IDA (existence overlaps mitotic interphase) PMID:17035632
- psc3 (mitotic cohesin complex non-SMC subunit Psc3): is active in, IDA (existence overlaps meiotic prophase I) PMID:12750522; IDA (existence overlaps meiotic prophase II) PMID:12750522
- psm3 (cohesin subunit Psm3): is active in, IDA PMID:11069892
- sgo2 (shugoshin Sgo2): located in, IEA
- mis13 (MIS12/MIND complex Mis13/Dsn1): is active in, IDA (existence overlaps mitotic M phase) PMID:17035632; IDA (existence overlaps meiotic metaphase I) PMID:17035632; IDA (existence overlaps mitotic interphase) PMID:17035632
- spc34 (DASH complex subunit Spc34): is active in, IDA (existence overlaps mitotic M phase) PMID:17035632; IDA (existence overlaps meiotic metaphase I) PMID:17035632

Further genes annotated to more specific terms (48):
alp14, alp7, ark1, bir1, bub1, bub3, cdc2, clp1, csm1, cut14, cut7, dad3, dad4, dad5, dis1, duo1, fta1, fta2, fta3, fta4, fta6, hht1, hht2, hht3, klp2,
klp5, klp6, mad1, mad2, mad3, mde4, mis16, mis17, mis18, mis19, moa1, mph1, nbl1, nsk1, par1, peg1, pic1, pkl1, plo1, slp1, sos7, spc19, wip1
